Transcription factor: ZNF107 (zinc finger protein 107)
Species: Homo sapiens
Database: ChEA3 tissue library, lymphatic
Content: genes co-expressed with the factor in samples of this tissue

Co-expressed genes (300):
CNTRL, ZNF737, RESF1, PARP15, STX7, ZNF418, BTBD6P1, SMC6, ZNF860, YES1P1, PDE7A, ZNF594, ESR2, BNIP3P11, STRBP, GRK3, BCL2, TLR7, MARCHF1, COL19A1, PTPN2P1, MS4A1, ST6GAL1, HLA-DQA1, FCRL5,
FCRL1, RCSD1, SP140, PPM1K, RALGPS2, AC010086.1, BNIP3P18, ZNF708, GLYATL1B, IFNLR1, BTN2A2, ZNF587P1, BNIP3P4, TUT4, RHBDD1, CLEC2D, AFF3, ZNF318, BPTF, ZNF253, CTD-2245F17.3, ZNF138, PRKCE, RP11-460N11.2, HLA-DMB,
ZNF117, HLA-DOA, DMXL1, PCF11, NCOA3, FCHSD2, SPG11, BTLA, SNX29P1, RUBCNL, GGA2, ZSCAN30, CTC-281F24.3, ZNF780B, ATP2B1, ZNF439, ORAI2, ARID1B, LPAR5, FAM177B, IKZF3, ZNF506, ZNF789, SCAF11, ZNF493,
FBXW7, ESCO1, GS1-124K5.2, MCOLN2, AC002400.1, BLK, KNTC1, KLHL14, RAB30, CTB-133G6.1, DEPDC5, TRAK1, ZNF678, BANK1, DOCK11, BLNK, TRIM38, TLR6, SMG1, SMCHD1, CDK14, RP11-313J2.1, KDM2B, RP11-1415C14.3, BOD1L1,
WDR33, TMEM182, UGT8, FCMR, MS4A14, ICOSLG, SIDT1, RP11-12A2.1, CLEC17A, SP100, AC011816.1, ZFP62, DOP1A, LINGO3, MAP3K1, JADE3, SETX, BLOC1S6, ZNF37BP, MTND5P5, NPIPB4, TNFRSF13C, QSOX2, TPMTP2, SEL1L3,
ZDHHC21, TLR10, ATF7IP, GLRA3, ZNF101, ATP9B, VPS13C, TRANK1, CTD-2561J22.2, TRIM22, SLC38A1, USP6NL, TTC21A, ZNF585A, KBTBD8, CCNT2, MTMR4, SLC15A4, HLA-DQB1, BNIP3P41, WDFY4, TMEM268, CDK13, JMJD1C, FAM53B,
LNPEP, GRAPL, MYCBP2, CYBB, ZNF84, HLA-DRA, ZNF559-ZNF177, NGLY1, TMEM154, BEND4, TEX35, TMEM131, CHL1, POU2F2, RP11-564A8.4, ARF4P4, MGAT5, CD79A, KDM4B, PRCD, ZNF141, GPCPD1, PTP4A1P3, LL22NC03-88E1.17, IQSEC1,
SNX29, ITPR1, POU2AF1, ZNF827, EHMT1, ZNF814, C12orf42, ATP2A3, OGA, TAS2R3, LPIN1, GVINP1, BTK, RP11-564A8.8, RIMBP3C, ZNF100, SAMD9L, USP34, HLA-DOB, FAM13B, ZNF72BP, SYK, DDX6, CD37, SP140L,
CD180, ANKRD36BP2, ZSCAN29, CEPT1, FCRL2, ZFC3H1, SIPA1L3, AC009541.1, PRAG1, HPS4, CYSLTR1, CHD2, IGKV2D-26, CD19, AP000769.1, PAX5, SLC9A7, CHMP7, TMEM131L, JADE2, MFN1, RP11-562A8.1, ZSCAN12, ANKRD26P3, NUP210,
DHTKD1, INPP5D, LRCH3, ZNF626, CARF, TFEB, GEN1, PMS2P3, RP11-950K24.2, ZNF721, NIN, ZNF736, FGD2, MED28, PHC3, LAPTM5, BCL2L11, ZNF826P, PLEKHA2, MICAL3, SLC12A3, ARHGAP24, WDPCP, QRSL1, ATM,
IGKV2-26, RP11-454P7.1, PRKCB, BTAF1, RP11-57G22.1, ZNF441, ZNF43, ITSN2, RP11-52B19.1, VPS13B, BCAS4, GM2A, RP1-315G1.1, IGLL5, SGPP1, FCRL3, RBPMS2P1, AC002310.10, RP11-79J24.1, ZC3H12D, MORC3, ARL17A, DCAF16, DENND5B, RP11-368J21.4,
CEP295, TRAF5, RP11-330H6.5, RPL23AP33, OMA1, AGGF1P2, CFLAR, AP005901.1, ZNF233, ZNF397, TTI2, NCF1B, ARID1A, NCKAP1L, EIF4EP1, ZNF480, TDRD15, SMG1P3, CLECL1, SPDYE10, RPL41P2, GOLGA2P5, TCEANC2, CNR1, KDM4C
